Gene list: lateral nerve cord
Species: Caenorhabditis elegans
Database: WormEnrichr library Anatomy AutoRIF
Set type: genes linked to the term through PubMed papers that mention both

Genes (9):
avr-14, egl-44, lin-17, mec-3, sax-3, unc-40, unc-5, unc-53, vem-1
